Organism: Candida albicans SC5314
Source: Candida Genome Database phenotype annotations

Genes whose perturbation gives this phenotype (4):
- ERG2 (C-8 sterol isomerase): unspecified, unknown ploidy, classical genetics PMID:15105135
- IPT1 (inositolphosphotransferase): null, homozygous diploid, classical genetics PMID:16246085; null, homozygous diploid, classical genetics PMID:16048959
- NAG3 (Nag3p): null, homozygous diploid, classical genetics PMID:12589826
- NAG4 (Nag4p): null, homozygous diploid, classical genetics PMID:12589826

Phenotype: resistance to chemicals: decreased (1,10-phenanthroline)
Parent terms: is a resistance to chemicals: decreased
